# arginine deiminase activity

Organism: Pseudomonas aeruginosa PAO1
Source: Gene Ontology annotations
Aspect: molecular function
Evidence codes: IBA biological aspect of ancestor; IEA electronic annotation; IMP mutant phenotype

Catalysis of the reaction: L-arginine + H2O = L-citrulline + NH4+.

Genes annotated directly (1):
- arcA (arginine deiminase): enables, IMP PMID:6438064; IEA; IBA

Identifier: GO:0016990
Parent terms: is a hydrolase activity, acting on carbon-nitrogen (but not peptide) bonds, in linear amidines
